# amyloid-beta metabolic process

Organism: Homo sapiens
Source: Harmonizome dataset GO Biological Process Annotations 2025
Set type: biological process
Association: gene-biological process associations from curated gene annotations
Measurement: association by literature curation

Genes (16):
- ABCA7 (ATP binding cassette subfamily A member 7)
- ACE (angiotensin I converting enzyme)
- APEH (acylaminoacyl-peptide hydrolase)
- APH1A (aph-1A gamma-secretase subunit)
- APH1B (aph-1B gamma-secretase subunit)
- APOA1 (apolipoprotein A1)
- BACE1 (beta-secretase 1)
- BACE2 (beta-secretase 2)
- DYRK1A (dual specificity tyrosine phosphorylation regulated kinase 1A)
- IDE (insulin degrading enzyme)
- MMP12 (matrix metallopeptidase 12)
- MOGAT3 (monoacylglycerol O-acyltransferase 3)
- NCSTN (nicastrin)
- PSEN1 (presenilin 1)
- PSEN2 (presenilin 2)
- PSENEN (presenilin enhancer, gamma-secretase subunit)

Link: http://amigo.geneontology.org/amigo/term/GO:0050435
